# TEC

Organism: Homo sapiens
Source: Harmonizome dataset PhosphoSitePlus Substrates of Kinases
Set type: kinase
Association: substrate-kinase associations from low-throughput or high-throughput phosphoproteomics data
Measurement: association by data aggregation

tec protein tyrosine kinase. The protein encoded by this gene belongs to the Tec family of non-receptor protein-tyrosine kinases containing a pleckstrin homology domain. Tec family kinases are involved in the intracellular signaling mechanisms of cytokine receptors, lymphocyte surface antigens, heterotrimeric G-protein coupled receptors, and integrin molecules. They are also key players in the regulation of the immune functions. Tec kinase is an integral component of T cell signaling and has a distinct role in T cell activation. This gene may be associated with myelodysplastic syndrome. [provided by RefSeq, Jul 2008] (NCBI Entrez Gene Database, 7006)

Genes (6):
- TEC (tec protein tyrosine kinase)
- ITK (IL2 inducible T cell kinase)
- PTPN18 (protein tyrosine phosphatase non-receptor type 18)
- BMX (BMX non-receptor tyrosine kinase)
- FGF2 (fibroblast growth factor 2)
- BTK (Bruton tyrosine kinase)

Link: http://www.ncbi.nlm.nih.gov/gene/7006
